GO term: cadmium ion binding
Species: Escherichia coli K-12
Database: Gene Ontology annotations
Description: Binding to a cadmium ion (Cd).
Identifier: GO:0046870
Synonyms: cadmium binding; Cd ion binding
Parent terms: is a transition metal ion binding
Aspect: molecular function
Evidence codes: IDA direct assay

Genes annotated directly (2):
- tdh (threonine dehydrogenase): enables, IDA PMID:3056527
- zinT (metal-binding protein ZinT): enables, IDA PMID:17632755
